gga-miR-34b-3p
Gallus gallus, miRDB v6.0

Method: targets predicted by MirTarget, scored from 50 to 100; a score above 80 is most likely real

Predicted targets, score 80 to 90 (31):
AGR2, ANP32E, CEP152, CEP162, CHL1, FAM76B, FGL1A, FHOD3, FUT9, GAB2, GFPT1, HDGF, KBTBD3, MANEA, MAP2, MOB3B, NCKAP1, P2RY14, PHF14, PLA2G6, PPP6R3, QNG1, RAD21, RAP1B, SLC1A2,
SSX2IP, TIMM9, U2AF1, UGDH, ZBTB42, ZNF800

Predicted targets, score 90 to 100 (8):
CLDN20, FAM49B, KERA, LSM14A, MITF, NTNG1, SALL1, TTC1

Transcript models since retired from RefSeq, score 80 or more (46):
XM_004940040 XM_004940041 XM_004942428 XM_004942430 XM_004945538 XM_004949588 XM_015275613 XM_015275614 XM_015275956 XM_015278619 XM_015279090 XM_015280494 XM_015280718 XM_015282353 XM_015282354 XM_015282357 XM_015286928 XM_015287932 XM_015287955 XM_015287956 XM_015289318 XM_015289319 XM_015289322 XM_015289323 XM_015289325
XM_015289327 XM_015289328 XM_015289329 XM_015289330 XM_015289331 XM_015289332 XM_015289333 XM_015289334 XM_015289339 XM_015289340 XM_015289342 XM_015290814 XM_015292971 XM_015297294 XM_015297295 XM_015300112 XM_015300294 XM_015300303 XM_015300310 XM_015300318 XM_415120
